Relations of Homo sapiens BPIFA1 in MSigDB transcription factor motif sets, through Pathway Commons

BPIFA1 has its expression controlled by FOXC1; FOXD1; FOXD3; FOXF2; HNF1A.